Organism: Homo sapiens
Source: DisGeNET, all sources
Class: Congenital Abnormality

Score 0.3 or more (9):
PAX6 SALL2 ACTG1 WDR37 ACTB RARA ALDH7A1 LAMB1 SLBP

Score 0.1 to 0.3 (60):
- CHD7 (chromodomain helicase DNA binding protein 7)
- SOX2 (SRY-box transcription factor 2)
- ABCB6 (ATP binding cassette subfamily B member 6 (LAN blood group))
- YAP1 (Yes1 associated transcriptional regulator)
- MAB21L2 (mab-21 like 2)
- BMP4 (bone morphogenetic protein 4)
- SIX6 (SIX homeobox 6)
- OTX2 (orthodenticle homeobox 2)
- TMEM67 (transmembrane protein 67)
- VSX2 (visual system homeobox 2)
- ALX3 (ALX homeobox 3)
- FOXE3 (forkhead box E3)
- KDM6A (lysine demethylase 6A)
- GDF3 (growth differentiation factor 3)
- PACS1 (phosphofurin acidic cluster sorting protein 1)
- GDF6 (growth differentiation factor 6)
- CREBBP (CREB binding lysine acetyltransferase)
- DPYD (dihydropyrimidine dehydrogenase)
- EP300 (EP300 lysine acetyltransferase)
- FKTN (fukutin)
- HMGB3 (high mobility group box 3)
- HMX1 (H6 family homeobox 1)
- HRAS (HRas proto-oncogene, GTPase)
- KRAS (KRas proto-oncogene, GTPase)
- MITF (melanocyte inducing transcription factor)
- NRAS (NRAS proto-oncogene, GTPase)
- PDE6D (phosphodiesterase 6D)
- PTPN11 (protein tyrosine phosphatase non-receptor type 11)
- RAP1A (RAP1A, member of RAS oncogene family)
- RAP1B (RAP1B, member of RAS oncogene family)
- RBP4 (retinol binding protein 4)
- SMO (smoothened, frizzled class receptor)
- KMT2D (lysine methyltransferase 2D)
- FIBP (FGF1 intracellular binding protein)
- LARGE1 (LARGE xylosyl- and glucuronyltransferase 1)
- POLR1C (RNA polymerase I and III subunit C)
- WASHC5 (WASH complex subunit 5)
- PQBP1 (polyglutamine binding protein 1)
- POMT1 (protein O-mannosyltransferase 1)
- TBR1 (T-box brain transcription factor 1)
- PUF60 (poly(U) binding splicing factor 60)
- RPGRIP1L (RPGRIP1 like)
- SMCHD1 (structural maintenance of chromosomes flexible hinge domain containing 1)
- MED13L (mediator complex subunit 13L)
- ELP4 (elongator acetyltransferase complex subunit 4)
- GMPPB (GDP-mannose pyrophosphorylase B)
- POMT2 (protein O-mannosyltransferase 2)
- TBX22 (T-box transcription factor 22)
- POLR1D (RNA polymerase I and III subunit D)
- TMEM138 (transmembrane protein 138)
- POMGNT1 (protein O-linked mannose N-acetylglucosaminyltransferase 1 (beta 1,2-))
- TBC1D23 (TBC1 domain family member 23)
- CC2D2A (coiled-coil and C2 domain containing 2A)
- TMEM237 (transmembrane protein 237)
- FKRP (fukutin related protein)
- SRD5A3 (steroid 5 alpha-reductase 3)
- POMK (protein O-mannose kinase)
- ALG2 (ALG2 alpha-1,3/1,6-mannosyltransferase)
- ESCO2 (establishment of sister chromatid cohesion N-acetyltransferase 2)
- FFAR4 (free fatty acid receptor 4)

Score below 0.1, mostly text-mined (60):
PAX2, SNAP25, RARB, TP53, RAX, STRA6, ALDH1A3, BCL6, BMP7, BMPR1A, C3AR1, COL4A5, CRYAA, CYP1B1, FGF3, FOXF1, FOXC1, GJA8, HDAC1, LCP1, MAF, NDP, PAFAH1B1, POR, TWF1,
RNF2, ATXN7, SOX11, TBX2, TFAP2A, TGFB2, FZD5, BRPF1, CASK, USO1, FADD, PIGL, IPO13, ZEB2, SPINT2, VAX1, B4GALT7, SCRIB, CDON, TMX3, BCOR, KIF21A, TENM3, WDR11, SALL4,
WDR35, ZNF462, CEP290, TCHP, OLFM2, C12orf57, ATOH7, MIR204, MYP10, HPE8

Disease: Congenital ocular coloboma (disorder)
UMLS: C0009363
